Organism: Homo sapiens
Source: Harmonizome dataset HMDB Metabolites of Enzymes
Set type: metabolite
Association: protein-metabolite associations by manual literature curation
Measurement: association by literature curation

Genes (42):
ATP10A ATP11A PLSCR5 PLA2G2E ATP11B PLA2G2F PLA2G4B PLD4 PLA2G1B PLA2G10 ATP11C ATP9A CEPT1 PLA2G5 PLSCR1 ABHD4 ATP10D PISD ATP8A1 PEMT PLSCR2 ATP8B3 PLD2 PLTP PEBP4
ATP8B1 ATP10B PLA2G4A PLD1 ATP8B2 PEBP1 PLA2G2D ATP8A2 PLSCR4 PLD3 ATP8B4 PLA2G6 PLA2G12B NAPEPLD SELENOI PLSCR3 PLA2G3

Gene list: PE(22:5(7Z,10Z,13Z,16Z,19Z)/dm18:1(9Z))
Link: http://www.hmdb.ca/metabolites/HMDB09678
